# Serotonin and anxiety

Organism: Homo sapiens
Source: miEAA, miRPathDB WikiPathways mature

microRNAs (1):
hsa-miR-135a-5p
